JUN (Jun proto-oncogene, AP-1 transcription factor subunit) (part 1 of 11)
Homo sapiens, GTRD 20.06

Method: at least one ChIP-seq meta-cluster of the factor in the promoter, -1000 to +100 bp from the transcription start site

Bound genes (28747):
ENSG00000266905, FBXO16, DCTN2, GNB3, HPSE2, PLEKHD1, ENSG00000283332, AC134043.2, GPR135, TSPAN9, ARHGAP19, MESP2, KCNJ3, ENSG00000278918, CENPA, STOML2, AL592166.1, STEAP2-AS1, MIR3649, HOXB-AS3, ENSG00000227236, CARD8, BAIAP2L1, AC004895.1, TET3,
SYPL1, LEF1-AS1, PRH1, AC009093.4, PRDM8, CAPN14, MIR1231, AL365181.4, LINC02048, NDUFA3, LRRK2, BCOR, ENSG00000227486, FAM120A, PALS2, ST3GAL1, ENSG00000279126, AC005736.2, ENSG00000246575, WASH3P, TBCB, TSPAN19, HLA-V, AL121761.1, LOC100419654,
AP000777.1, CSGALNACT1-AS1, TM4SF19, ZSCAN16, GTF2IP12, LINC01849, NTAQ1, AC015660.3, RNU4-64P, ENSG00000261459, H1-10, POPDC2, ENSG00000271022, ENSG00000270354, LINC02392, PIGX, TNFRSF10D, USP21, LINC01337, ANTXR1, MAP6D1, TXNL4A, PCDH1, CNOT3, NPHP3-AS1,
JCAD, PCMT1, SMAD4, SAMD13, HIGD1A, ZNF718, XDH, ENSG00000229276, AQP7, HRH1, ENSG00000167807, ACTN1, EZR-AS1, RN7SL251P, ENSG00000238132, GALK2, ENSG00000258989, FGF18, ZNF513, MIR7845, SLC22A23, FBLN5, AC011472.4, AL359921.2, OR2F2,
LGI2, CCDC69, RTN4RL2, ENSG00000226977, COSMOC, TMCO1, SNHG16, AL353801.3, AC023347.1, ANG, FSIP2, PSMB3, TXNIP, AC040934.1, KIF13A, NELL2, AC015912.1, AL365184.1, ZCCHC18, VDAC3, THG1L, RAD51B, TTC28, ENSG00000266283, CCKBR,
ENSG00000254883, TXLNA, SYT17, CARD16, ENSG00000234323, DCUN1D1, LHPP, ACACA, ENSG00000262870, ECH1, ENSG00000253760, CD244, GJD2-DT, ZBTB17, LOC101927769, MPZL2, XIST, ENSG00000232675, ZC3H14, LRP10, LGALS8, AC130343.2, ALPP, AL442163.1, MYO1B-AS1,
SNORD45B, KLHL7, KDM8, INPP4A, TIAM2, ENSG00000236121, AC025822.2, CHRNA5, SRPK3, ZNF559, HYAL3, SEZ6, WNK4, ENSG00000269352, SNX6, RAET1G, SPSB1, PLCD3, PRDX4, ENSG00000258380, ZNF75A, ENSG00000265028, ITGB4, AC105105.1, RNU6-596P,
ENSG00000259374, LPAR2, EEIG1, ENSG00000223506, BNC2-AS1, COL23A1, CCL21, AGRN, DGAT2L7P, PGLYRP2, ISG15, VSIG10, RPL7AP80, PPM1L, CNN3, LRP8, ZNF318, TOMM7, PET100, AC007728.3, SHB, AC145207.6, AC005041.3, STIP1, HOXC11,
MT-TL2, LCN15, ENSG00000248334, AC016876.3, ETNK1-DT, LOC124900560, PDCD1LG2, AC090527.3, ENSG00000270427, RNU6-143P, ADCK5, AC027801.3, TEX2, MIR5691, RNU6-117P, TSHZ3, TPT1, RNF31, TMEM223, CRISP3, RRP36, AC104836.1, SPATA7, SPP1, P2RY11,
ELOVL3, RPS15AP11, FGFBP3-AS1, UGDH-AS1, TPD52L1, SUSD1, RYR2, RPS20P17, TLE1-DT, AC011498.3, ENSG00000253394, GPT2, USP47, PRAC2, ADAMTS18, MIR2113HG, SNORD30, MIR378B, CLCN4, SCARNA21, JMJD4, ISY1-RAB43, PARP3, OR4H12P, ANGPT1,
CSRNP2, ENSG00000234773, AC064836.2, GCSH, PEX26, BEX5, RNASE1, TSNAX-DISC1, LOC107985688, SRGAP2C, RNU6-709P, ENSG00000278072, WWP1-AS1, ZFP36L2, LOC124900203, ENSG00000227491, ENSG00000111671, DDX47, LINC00881, DEFB130C, CFAP161, ENSG00000186854, TBX15, XKRX, HEXA-AS1,
BTBD3, CTHRC1, LOC124900552, TMEM126A, RIC3, ENSG00000220412, RNU6-1065P, ENSG00000234813, ZHX1-C8orf76, HES2, TPD52, LOC124903574, PTCD3, TUBGCP2, TNFAIP8, MIR1293, CRACR2B, ATP2C1, ENSG00000262481, UGT1A6, ANGPT2, ARHGAP4, GRID2IP, CPSF1, KRTAP3-1,
RPL35, PPP6C, TECPR2, KDM5A, CAND1, GPRIN3, LOC124900297, EIF1AY, PLRG1, RN7SL211P, ARSG, ARHGAP32, ENSG00000260729, BEGAIN, ADGRG1, LINC01270, ABRAXAS1, AC026471.3, SNORA10, Z97653.1, RNU6-107P, AL365205.4, LINC00243, MRPL45, ENSG00000257649,
SNORD1B, IL17RD, P3H2-AS1, ENSG00000271900, TMEM45A, BRK1P2, RNU6-1175P, FABP5P5, ENSG00000250678, ENSG00000224441, KLHL2, SNORD26, PRR23C, ENSG00000260031, ENSG00000235410, AL512288.1, AC245748.3, MIR4634, PORCN, HVCN1, LOC100996437, CLINT1, AC127024.3, KRT8P43, ARK2N,
ARFRP1, YIPF3, AC027307.3, ENSG00000248996, ZBTB46, LOC100419700, HNRNPH3, ENSG00000237557, TEKT1, EMC2, AL022322.1, DNAAF4-CCPG1, ERFL, MTREX, ENSG00000258826, AJ011931.1, MAP3K2-DT, AHSG, ENSG00000224479, ENSG00000248740, ENSG00000272459, RN7SL153P, BCL2L2-PABPN1, HAUS3, ZNF558,
RNU6-1309P, GRPEL1, ENSG00000259239, ESRRB, AC034223.1, TRBV8-1, ASS1P11, PPP2R2D, STK38, ENSG00000228154, AC018521.7, ENSG00000213785, RN7SL198P, ZNF621, TSC22D1, HYOU1-AS1, ENSG00000267751, RSAD2, SPESP1, IGHV7-81, RNF141, ZNF528, MAN1B1-DT, CHMP4B, TNRC18,
LINC01954, MMP11, RNU1-5P, SNX30, TIPE1, CIMAP3, ST6GALNAC4P1, RNA5SP436, CAPZB, ANKRD12, SERPIND1, TAMALIN, ENSG00000223725, ENSG00000224711, HOXA6, AC015878.2, MAP1LC3A, SH3KBP1, A1BG, DCLRE1B, NAXD, GNRH1, ENSG00000261054, NUFIP2, ARHGAP21,
RABGEF1, TCERG1, AC010969.2, DHCR7, ENSG00000259315, NDUFS7, RNU6-294P, PTH1R, MEIS1-AS2, RHOU, ENSG00000254223, ENSG00000238022, RNU4ATAC16P, TFPI2, AC087286.4, AACS, CYTIP, DNASE1L1, RPL7P7, CARNS1, TAS2R62P, SMNDC1, TRMT112P2, ZBTB11-AS1, RNU6-469P,
ENSG00000268750, FANK1-AS1, TXNDC5, PCDHB4, AL662791.1, SNORA7A, PTCH2, THOC3, RPS2, PFDN6, AL606491.1, ENSG00000279753, QRFPR, ZNF876P, PLSCR4, C16orf46, CEP57L1, ENSG00000239828, STAG3L4, ENSG00000270558, ENSG00000254935, POLB, ENSG00000258568, CFAP61, LMX1A,
TMEM160, ENSG00000215296, GIPR, LOC105374308, LINC01436, EPHX4, RNA5SP75, MIR210HG, ENSG00000249623, MINDY2, AC004706.1, YEATS2, TACC1, TOPBP1, AC012615.5, IL17RA, AP005901.2, ENSG00000227803, AL136376.1, MGAT2, ENSG00000223799, UBE2D1, YPEL2, GRB10, CCDC88C-DT,
CHCHD3, IFT70A, RAD21, ENSG00000257773, GRASLND, AL358876.2, ZNF518A, SOCS5, AC018521.2, POGZ, ENSG00000282682, ENSG00000275103, AC034232.2, RPL35AP26, TOLLIP-DT, AC004477.3, AC025437.5, ENSG00000239926, NSMCE2, ENSG00000236017, NELFCD, ALS2CL, TRIM13, FURIN, ENSG00000241416,
TBCEL, PRORSD1P, SSPN, KLHDC9, C19orf53, ENSG00000278200, GOLIM4, AC132872.3, AC243585.2, ENSG00000254952, GART, ENSG00000258411, ASB13, ENSG00000280238, ENSG00000204352, TNNC1, MIR1260A, MIR8089, MIR194-2HG, PHB1, LOC100422398, NUP160, ENSG00000279043, CRB2, SSU72-AS1,
ENSG00000224764, SEPTIN7-DT, B4GALNT2, AGAP3, ENSG00000200895, ENSG00000272865, TCIM, INSYN1, STYX, ZNF480, LINC02530, CEP164P1, SLC38A12, XPO7, MIR4795, ENSG00000229498, HEXIM2-AS2, AADAT, CFAP54, AC006116.7, MIR1252, OLFM3, AP000786.1, DBNDD1, VPS11,
SLC25A4, P4HTM, PGAP6, SMPD2, AC137735.1, VWF, TTPAL, ZBTB1, C17orf100, ENSG00000260274, STK38L, ENSG00000226536, FAM50A, LINC01998, CRHBP, TP53BP1, BNIP1, INPP1, ENSG00000256083, LAMC1, ORAI1, AC025857.2, ENSG00000269145, AL022318.1, ENSG00000256035,
ENSG00000261416, ENSG00000219986, ENSG00000232722, EID2B, ZNF540, ENSG00000231888, ENSG00000249881, AC106799.1, WDR26, CST3, AC105290.1, VMAC, MEST, ERVMER34-1, HCG27, ENSG00000255508, ZBTB44, SSX1, ENSG00000273066, TAT-AS1, CAMK2N1, SDHAP3, IGHG2, IGF2BP3, PCSK6-AS1,
ENSG00000253823, AC005005.3, SLC22A7, PSG7, AC026726.1, AL442067.1, HYOU1, FAM3A, SPC25, MIR17HG, ENSG00000280325, DPP9-AS1, PGC, TPP2, NCAPG, LAMTOR5-AS1, ZNF860, AC114812.2, OR1R1, GABRA6, UQCRFS1-DT, DNAJB13, ENSG00000236153, EML3, LSM2,
CNTROB, SEMA4F, ZNF182, LOC101927143, STAT4, ZNF57, FADS2, GNL3L, AL031710.2, ENSG00000267530, AC115622.1, BANP, POLR3E, AC104365.3, PGP, LINC01907, SECTM1, NEURL1, ATXN2-AS, MIR3924, PRRT2, LINC02724, AL009181.1, TTTY14, GOT1-DT,
ENSG00000224110, AC004471.1, SLC7A11, ENSG00000215409, LINC00293, SLC8A2, ISCA1, ATP5F1B, AC018558.2, AUP1, NT5M, ENSG00000279255, TBC1D3P7, ENSG00000273047, LINC01565, MTRF1, MIR1470, CHD5, RBP1, SEPTIN7P12, RNU6-444P, AC211433.2, POMZP3, TMEM198, TDRD7,
THAP4, CC2D2A, PCDHB5, LOC100128833, TMSB4Y, PDLIM7, MTND4LP20, ENSG00000266771, AC037450.1, TSEN34, ARMH2, PPP1R9A-AS1, AC010336.6, CD4, ENSG00000277527, FECH, SAV1, DENND4C, EIF4A2, APTR, TLK2, LINC01700, ADM5, CCL26, USP6NL,
BLOC1S2, GAR1, GPS2, SLC2A6, AL133240.1, ATOH8, PLEKHA2, PDE3B, KDF1, KCTD18, PTPN1, ENSG00000283162, LOC780529, TFE3, KCNC4, AC034206.1, XRCC3, TEAD3, GSS, ACTG1P16, LRTM1, ARL5B, UBASH3B, GIN1, ENSG00000236580,
RPL7P18, SCARNA17, ADAM29, PMF1-BGLAP, HTR1A, GATB, ENSG00000255221, ENSG00000270422, ANKLE1, PAPLN, AC108125.1, LOC101929460, DDX31, ENSG00000251523, MIR1244-2, BCKDHA, SNORD59A, DRC2, ENSG00000239351, SLC38A5, SPECC1, PRPF6, NPTN, ENSG00000277563, AC005899.3,
STAB2, AL162171.1, BAZ1A-AS1, BRWD1P3, COPS3, PLEKHM3, PTGFR, LGR4-AS1, MIR3160-2, ENSG00000231480, WDCP, ENSG00000233806, EEA1, PTBP3, ENSG00000277737, PSMD1, MXD1, OSBPL6, CILP2, ENSG00000280295, AL391869.1, ENSG00000248692, RUNX2, ENSG00000228201, OTP,
CEACAM16, LINC01362, IFI27L2, AC007950.2, AC002310.4, TNFAIP1, HLA-DPB2, DPY19L2P3, ENKD1, CDYL2, PRKCZ-DT, MIR6865, PLAA, POLG2, AC004492.1, AC026719.1, ATP5PFP4, KRTAP5-5, VTCN1, LAIR1, CPAP, RPL13AP20, ZNF283, SLC49A3, MYH2,
SCARNA20, COX7A2L, AC008937.1, PSMD11, CCDC158, AC007952.6, AKR1B10, COMT, ENSG00000224238, CDK4, C4BPB, FJX1, HS1BP3, RCAN3, ENSG00000267036, SDF4, ENSG00000280158, CCDC86-AS1, FBXO48, TRMT2B, ENSG00000223349, EAF2, TRIM52, ENSG00000214900, ECI1-AS1,
TMEM151A, AC087752.3, VILL, ENSG00000162840, RNU6-991P, AC006547.2, DUS1L, AC106795.3, IZUMO4, RIC3-DT, AC090739.1, OAS3, ITIH3, CPT1C, ENSG00000264488, KRT18P31, ENSG00000279412, SEMA4D, PPFIA4, FAM86C1P, ENSG00000251437, IRF7, PIGZ, MIR4295, PCDHGB5,
ENSG00000224486, LIAS, EPHA4, MEI1, R3HCC1, RN7SL824P, SPTBN1, FHL2, USF1, MED26, DHX32, UGT2B10, PPIL4, AC020911.1, AC090948.3, TNFRSF10B, GNPTG, ENSG00000223669, WDR86, AL359182.1, AL157392.3, RAB1A, FNDC1, ZNF271P, SETDB2,
F11-AS1, MAP3K7CL, AC022201.2, ZNF154, ZNF585B, RF02164, RBBP8, MSH5, WWP2, AC084082.1, NFIL3, COMMD10, PGAP4, NFX1, ENSG00000273331, GRIK1, SIX5, AC242842.1, ZG16B, ENSG00000226445, AC127024.6, CIBAR1-DT, ENSG00000261147, AF230666.1, ENSG00000232208,
SORT1, ENSG00000279663, KLHL3, MAST4, ENSG00000258728, SLC9A7, ENSG00000239293, DNMT1, ENSG00000243961, MIR4292, PDE7A, LSP1, SOWAHA, CACTIN, ENSG00000244300, TECRP2, ANKRD34C-AS1, SFRP4, HMGB3P22, ENSG00000266910, TUBB8P6, ENSG00000183308, H2AC17, TNFRSF10B-AS1, TOM1L2,
PTPN5, LSM6, HM13-IT1, ENSG00000283299, ENSG00000279725, CREG1, ENSG00000253049, OMA1, ENSG00000236514, AC073389.1, RCHY1, RNVU1-4, LINC01999, CHPF2, MARCHF1, SNORA50C, FSTL4, RPL21P1, KBTBD11-AS1, MYO1A, Z98752.4, POLR2D, MELTF-AS1, AC005013.1, MAT1A,
LEO1, COL20A1, LINC02047, ZBED3, LOC124901449, LINC02772, TAFAZZIN, AC096558.2, ENSG00000282728, SLC15A2, RPL10AP4, RNF146, MIR659, AC105384.1, EXO1, RAB11B-AS1, AMANZI, YY1, ERCC2, C2CD3, ENSG00000271918, TRMT10B, LOC100421622, RNF222, KCNT1,
FXYD4, ENSG00000265907, FOXN3, CORO6, S100A16, ENSG00000231622, DERL1, FBN2, TSLIG3C, EIF3J-DT, MIR3155A, AC023669.2, PCMTD1, LINC02307, ANKRD17, CYP4F3, SNRNP48, ARPC5L, SLCO4C1, AC007216.3, RPPH1-2P, ENSG00000229922, CDHR4, ENSG00000205971, MYL7,
SNORA40, LINC01902, USP27X, NFE4, ARHGAP17, ENSG00000258325, TRMT1L, PSG8, ENSG00000179101, MRPL51, ARHGEF16, TM9SF2, ZNF740, PAQR6, CHIC1, LSM7, NBDY, FAM20B, ENSG00000251066, TMF1, ZNF780B, ENSG00000280326, ENSG00000258595, SCN7A, MIR6827,
WWTR1-AS1, TMED2, ENSG00000261067, RN7SL784P, ST7-OT4, SUPT3H, CCDC144CP, STX3, AC091179.1, EIF3K, ZSCAN31, AC121247.1, ENSG00000257052, TRPC6P7, ABL1, ARHGEF2-AS2, MRTO4, TNFRSF11A, ZSCAN22, PTPN4, QTRT2, ATG4B, RNF10, AL512656.1, PPP1R15B,
HNRNPU, USP12, DSEL-AS1, HLTF, IPO9-AS1, RPL27A, APH1B, WNK1, ENSG00000156273, RNU4-40P, RN7SL704P, AC009154.1, ENSG00000245385, ATP13A4, LOC101929268, SLIT1, TMEM63A, TSPAN33, TANC1, ZNF561-AS1, LIN7B, SNX30-DT, ENSG00000269321, NRG1-IT3, LEPR,
ZNF12, SEC23IP, DANCR, MT1JP, TMEM190, AC009088.3, TTLL5, RNU7-105P, SNX9, LRCH3, ENSG00000230375, ENSG00000267938, LOC100422418, SNORD56, WARS2-AS1, ZNF783, TSPAN18, ENSG00000237728, PPP4R3B, IRGM, ENSG00000270992, CDKN3, ZNF655, SLC35C1, CAMKK2,
GTF2F2, KCNK7, RTL1, DDX11L10, AC008764.7, PHYHIPL, SMPD3, ERICH3, KYNU, CDKN2D, LOC101928053, PHEX, PDCD7, SMIM5, RPL10P12, AC016586.1, AC116351.2, FERD3L, ACKR1, ENSG00000273721, TRIM36, ENSG00000255377, TAF4, SLC22A3, FAM222A-AS1,
TOX2, FGF10-AS1, AFAP1L1, ANP32E, PARP1, DRC11, LMAN1, MIR6864, ZC3HAV1, ENSG00000186301, BHLHA15, SLC38A11, AL121987.1, ENSG00000260285, NGLY1, PES1, CDK13, ENSG00000277288, AC105137.2, ENSG00000277108, ENSG00000274934, ACP3, SOX2-OT, TESC, TSNAX,
ENSG00000260519, CCDC78, NDUFB11, RNA5SP406, ZNF555, CYP39A1, ENSG00000170647, ELOC, LOC100419644, SLC28A3-AS1, CCDC160, MIER2, RNU6-612P, LINC02243, EDF1, BMS1, ZNHIT1, ZFTRAF1, ANGPTL6, ETS1, MAP3K20-AS1, SUPT6H, ENSG00000279160, LINC01895, SDHAF3,
MAN2A1, FKRP, IDH1, RAP1A, ENSG00000225925, ARHGEF9, NR4A2, VCF1, DDIT4-AS1, AC011481.1, COX17, LINC00499, PLPP3, ENSG00000276884, PTPN9, ENSG00000226822, PSMC4, ENSG00000279805, FKBP5, ENSG00000228829, LINC-ROR, ZNF525, SRC, PPP3CB-AS1, AC123912.2,
YPEL3-DT, LMNA, KCNK12, CCDC74A, YWHAH, CTSA, KLHL36, ENSG00000257953, SERTAD3, RNU1-38P, ENSG00000258304, RN7SKP97, CRYZL1, ARL1, ENSG00000234107, AC011466.1, DSC3, ENSG00000265408, LOC101928450, LRRC24, GLB1L3, SNORD111, FAM110B, ENSG00000272192, CD96,
DHX35, AF233439.2, GNAL, LINC01484, ENSG00000275674, USP13, MCTP1, LINC03048, H3C7, PRORP, ZNF766, CNIH3, HMGN1P16, ENSG00000261002, NTF4, CCDC180, OBI1-AS1, RNU6-681P, ARG1, PRADC1, LINC02893, SNRPF-DT, SIM2, RPS17, NUP54,
AHCYL1, RNU6-592P, BAG1, CHADL, CFAP410, PIERCE2, ENSG00000251273, LINC00445, LOC105370024, ILRUN-AS1, TRIP10, RAB2B, SLC22A15, ADAMTS2, ENSG00000279711, UBE2F, ENSG00000235549, AF129075.2, DLGAP4, AC074286.1, RASL11A, RGSL1, ENSG00000267980, RPS3, RGS17,
RARS1, AC008543.5, CFAP107, AC110058.1, PLG, RAB40C, RNU6-821P, AC010333.3, SLC10A7, NDUFA10, ALG1L9P, ENSG00000267618, PDGFRB, RSPH4A, RPSAP22, KLHDC1, PDHX, PACSIN1, ENSG00000237073, B3GNT6, AATBC, KRT16, AC246785.3, CDH11, RACK1,
TTC23, STK11IP, SHLD2P1, IGDCC4, SMIM36, TSTD1, ZIC2, FGG, MPZL3, IFT81, CDCP2, LINC00229, SRARP, MIR3661, RRP9, PNMT, LINC03050, AC022509.4, AP003027.1, TAPT1-AS1, EEF1A2, ENSG00000214546, LOC338694, ZNF529-AS1, TRIM8,
TEAD4, SPINK5, NDRG4, HRH3, SNORA9, LINC00861, AC005837.4, PDE4B, ENSG00000241592, DHFR, WNT5A-AS1, ZMYND11, NAP1L1, ANKRD55-AS1, NRBF2, LINC02620, MBD3L1, AL355802.3, ZDHHC4P1, ENSG00000250563, C1QC, PRSS12, MIR4472-2, GTF3C2-AS2, LINC01144,
ENSG00000259867, AC091027.1, ENSG00000255257, MZT2A, LOC107985028, SERPINB2, DARS2, ENSG00000248780, CTSH, UBE3A, IFT54, RPL14P6, MAML2, ENSG00000277469, ENSG00000235645, IL5, RNU6-1067P, MORN2, TMEM94, VHL, ENSG00000278999, PCDHGA7, PMS2P7, AC110285.6, NIPA1,
MTCH2P2, AL591167.1, ENSG00000257954, C10orf88B, RASEF, MSANTD1, RNU6-1316P, LINC00690, DNAJB8, LINC01010, APOOL, AC027801.1, ENSG00000264443, AC007383.3, CASC23, STX8, MIR25, AC105031.2, GIMAP8, RUNX1T1, AAGAB, RN7SL822P, PLAC8, SPDYA, TRG-AS1,
TNS1, GET1, ENSG00000251967, PCDHB13, AC108449.2, LOC124900237, MLNR, IQCH-AS1, RNU6-579P, PNPLA4, CEMIP2, LAMA5, PPP1R3C, NCS1, MIR6081, FAM111B, PNN-AS1, ENSG00000258503, SLFNL1-AS1, ENSG00000258627, CDHR2, FKBP1A, ENSG00000272384, GPER1, ZNF430,
ZNF700, SATL1, CEACAM22P, ZNF586, AP001922.6, MIR5002, CENPP, ENSG00000259788, SSR4P1, ENSG00000270605, ENSG00000203761, FOXF2, CCNB3P1, DDC, ENSG00000267595, MAPKAP1, PARD6B, MCTS2, INCENP, MROH3P, IMP4, ACVR2A, IFI44L, RNPEPL1, SLC38A8,
PNRC2, MRPS18A, ARX, MYLK, ZNF90, ENSG00000280163, ENSG00000252850, AGBL3, TMEM98, GPSM1, BRI3BP, ENSG00000242136, DMRT2, VEGFC, ZNF180, ENSG00000279378, ATP6V1FP1, MEF2A, MARS2, AC004241.2, AC009950.1, RPL29P34, MFN1, PATZ1, AC010632.2,
KRT36, ZFP28-DT, PRKCZ, PALM3, AC099508.1, CETN3-AS1, RNU6-323P, GSN, LYPD6B, ENSG00000268892, ANO9, SHISAL1, SHISAL2B, SNRPC, RNU2-27P, ENSG00000234017, ZNF311, BIN2, PAPPA, ENSG00000270578, SLC16A14P1, ENSG00000219027, ENSG00000273249, DERA, ACOT7,
ENPP6, TRAPPC11, AC102945.1, ENSG00000224251, ENSG00000224136, ENSG00000213981, SMIM30, ENSG00000279611, Y_RNA, LOC124900246, SERTAD2, ATP6V0A2, MIR4514, SPACA4, DIMT1P1, ENSG00000255960, RNA5SP481, MT-TV, PLSCR3, MIR1271, CD63, AL451042.1, CCDC121, ENSG00000251680, ENSG00000283623,
LOC105370635, RN7SL16P, AL589843.1, LINC02733, SPTLC1, SLC2A9, XNDC1N, TH2LCRR, RNU6-890P, NANP, AC090922.1, ENSG00000250385, DNAL4, FBXO27, MIR6507, AC026471.4, MITD1, IRX3, AL034428.1, PCDHGC4, PRNT, ENSG00000255139, GJB3, AC005522.1, LOC105377261,
VN2R10P, ATF6B, PALM2AKAP2, NGRN, ENSG00000237990, ZC3H10, ENSG00000237212, NAA50P2, Z82214.1, FBXO43, RPL23AP8, RPL21P96, TMTC4, NAP1L2, AC005229.4, AR, BIVM, FLNC, VASH2, EIF3L, AL031186.1, AL158151.3, SLC17A8, HPR, TLCD4,
GAD2, ENSG00000260338, AF121898.1, FBXO44, TWIST2, SLC25A11, LINC02652, VEZF1, SUGT1P4-STRA6LP-CCDC180, ENSG00000253997, PNKD, ENSG00000267512, SNHG3, ENSG00000270705, LINC00921, NRG1, TICAM1, AC004466.3, HMGN1P23, PDXK, TNNT1, RN7SL70P, BIN3, ENSG00000159712, AL121970.1,
MICALL1, DHDH, TCF20, RN7SL809P, VAMP7, ENSG00000255121, ITGA11, FBLN7, CFAP77, FOXD1, CSMD2-AS1, NXT2, ENSG00000266520, TMEM231, ECEL1, HPAT5, AP1AR, RNU4ATAC7P, IL20RB, ENSG00000259316, LOC124908064, AL136131.3, ENSG00000253553, AC069307.1, TBX18,
ZNF326, PIP5K1A, TRAJ31, TNFRSF6B, SLC25A10, ENSG00000266904, ENSG00000230067, TBC1D8B, ZBED6, MIR374B, LINC01929, UTRN, RPL7AP6, RAF1, AC005740.4, XPOT, EIF4A1P4, PPIB, CTDP1-DT, AC010504.1, TTC4, INSM1, ENSG00000183514, RBM12B, F5,
SNORD36B, GPR137B, MIR4433A, TBC1D8-AS1, RGS7, ZNF732, LINC00479, ENSG00000231728, MIR139, VWA7, TTC41P, AOAH, TENT5C-DT, RRP1, EMC10, SNX1, ANGEL2, KDM4B, HSPBP1, SF3B5, MYOM1, THEM6, NEK10, CCDC162P, MIA2,
TAF10, GS1-24F4.2, KCNMB2, AL356414.1, UXT, STEAP3, NEK6, SREBF1, LOC100420247, RNA5SP223, PRMT5-DT, AC079313.2, ENSG00000213279, MIR3180-4, OSGEPL1, TTC19, RNY1P11, SCGB1C1, AC013394.1, TIMM13, DEFB131B, XBP1, ENSG00000214796, TAX1BP1, BNIP2,
GRIN3A, MTND2P22, RTN3, PHGDH, SLC5A9, ZNF716, SNORD114-29, RNU6-1018P, MIR4423, CYLD-AS1, LTO1, LINC02078, BEX2, HTR4, AP000547.3, BCCIP, AC005253.1, PTPN20, ATP6V0D1, ENSG00000271680, UBE2U, CAPN9-AS1, HIF1AP1, AC012501.2, LINC02744,
FANCM, DNAI7, SLC6A12-AS1, ENSG00000272994, MIR15B, USP48, SOCS3-DT, PPP1R1C, ENSG00000235510, XRCC1, C5orf46, POLR3D, H2BC18, LZTS2, AL450423.1, LEPROTL1, LOC124903420, LOC105371773, ZNF232-AS1, AC003102.1, SCPEP1, GNPTAB, LOC105371789, ENSG00000227096, RHEB,
WDR3, CORO1C, AC026979.3, TCIRG1, RNU4-77P, ENSG00000271576, GCK, MT-RNR1, AL118508.2, LIMD1, SLC35F3, MIR3190, ASGR1, AC018410.2, EARS2, ZNF229, ZFYVE28, RGMB, AC027449.1, ATP2B4, ENSG00000145979, KIF11, CASP14, AC244453.2, C11orf68,
TBC1D10C, ZNF334, TMEM259, NLRP11, RNU6-782P, TM9SF1, HACL2, ENSG00000250966, RECK, AC006483.2, RBM25, RNU6-430P, RPL18AP14, DPYSL4, CHMP6, RLN1, CNKSR3, SPEF1, CCDC116, SNRNP25, LRRC8D, CSNK2A1, STIMATE-MUSTN1, METRN, CHIC2,
ENSG00000273485, AC073257.1, LOC124905170, HSD17B2, MTFR1, CHAC2, WDR25, ELMO2, SLC38A10, FIRRE, HHIP, CD68, LINC01414, MIR6726, TUT1, ZNF112, ENSG00000226519, CENPN, GSPT2, COL13A1, LINC01742, AC004053.1, ITGA6, PMCH, AL139349.1,
TRAJ35, ENSG00000282381, AC092067.1, RNA5SP240, AC025048.1, VGLL3, AC005920.1, TOPORS, ZFX-AS1, PLD2, LINC00533, SUSD6, TSPAN4, SHH, TNFRSF13C, DIAPH3, LOC124903587, NKAIN3, ENSG00000279428, ZNF668, LINC02909, MIR4754, EML2, ENSG00000280077, SENP5,
PPP1R14B, KLF8, SLC39A2, FN3K, TMEM54, DPP7, ZNF598, TMED10, MIR216A, RPS15P2, MCCC2, AL161757.2, ENSG00000259269, SIRAL1, ENSG00000215177, AL592430.1, IRAG1, SHISA8, ENSG00000267827, AC073283.2, AC097065.2, ENSG00000233902, PPP1R12C, MSL2, MIRLET7I,
ATMIN, TWNK, KEL, POU4F1, CFAP58, RPL32, SRD5A3-AS1, SRSF4, ENSG00000255188, ARMC7, HSD52, OSBPL5, ENSG00000271874, RNU6-623P, UBE3D, CBX8, ADRA1A, P4HA2, HSPE1, ZNF418, ENSG00000273537, ENSG00000279781, RPS27AP8, MCCC1, PID1,
ENSG00000142539, CUL3, ENSG00000250778, LINC02202, SMARCAD1-DT, KANK1, GRIN2B, FOXC2, ENSG00000236068, LYNX1, AC008083.4, HECW2, ID3, BPIFB4, AC022031.1, WDR73, TET1, AC090517.2, ENSG00000257599, REG4, INTS6-AS1, MIR3665, GNB1-DT, PDRG1, AC005224.1,
EFNA2, PM20D1, AC025437.4, CHCT1, FAM171B, BLTP1, RNU6-263P, SDAD1P1, ENSG00000251079, NFATC1, AC004448.1, TMT1B, AL359636.1, YBX2, CFAP141, SREBF2, CLDN10-AS1, CA15P1, ENSG00000272888, MAFK, CNOT10, PFKFB3-AS1, ZNF620, C1QTNF5, Vault-3,
ENSG00000233691, RBKS, ENSG00000271335, SMARCAD1, MGLL, CLDN2, PIGC, SCAMP4, KIF2A, NAP1L4, UBE3C, ACADL, AL157904.1, CASC11, HES1, CDKL1, IKBKG, ENSG00000232736, ENSG00000100101, RNU7-84P, KLK3, ELMOD2, CT62, ENSG00000251438, TARID,
ENSG00000270090, ATP7B, PAXIP1-DT, MGST2, AC111152.2, CEP192, ENSG00000197912, PRDM4, DDX54, FA2H, MUS81, SATB1, RIPK3, ENSG00000260899, FKBP9, SLC7A6OS, LOC100129589, GPR199P, BCL6, ZNF345, SLC25A26, ADGRB1, RAB18, AC026202.3, ENSG00000273015,
TRMT5, VPS35, SUMO2, VPS18, LHX2, MIR200C, AC006487.2, PTPRK, AL139424.1, DNAAF8, CRYBG1, KCNN4, POC1B-GALNT4, ENSG00000253893, ENSG00000256448, CIDECP1, AC007349.1, APOA5, LOC107987014, VPS53, SPIRE2, RHOXF1-AS1, MAP3K9, MINPP1, FSCN3,
AL132712.1, AL162412.1, OCRL, RBM33-DT, AC022364.1, TRCG1P, B9D1, NRIP3, CDHR1, CYS1, SLC9A8, RPL12, AC018693.1, NHSL1, DEFA5, RORB, PTMA, FSIP1, EIF3B, ENSG00000235182, DAAM2-AS1, UBE2D3, PRR14, KMT2B, MMAB,
ARL17B, AC104187.1, TMEM272, LINC02268, CATSPER2P1, SNORD114-24, AL136439.1, MRGBP, FICD, AC092159.3, LOC100505942, MIR3150A, CIC, TUBB2B, MIR3936, IRF1, ENSG00000271727, CTSW, TPMT, NKX3-1, AP000697.1, CD93, ARHGEF7, ENSG00000230661, KDM3A,
ELP1, AL137856.1, CYB5D2, MIR33A, ABCA4, ZNF516-DT, S1PR5, LINC00396, DNAJC25-GNG10, ENSG00000269961, RPS19P5, DNAJC5B, ENSG00000234062, RIIAD1, AL353803.2, AC119427.1, TTN, CARMIL3, REL, AL355483.2, TRPV3, RAP2C, RPL4P6, TRBV20OR9-2, CHM,
SNORD36A, ENSG00000232412, ZNF708, EDIL3-DT, ENSG00000181511, FGF20, ENSG00000258290, RIT1, RN7SL184P, CAMSAP1, AL139099.1, ENSG00000230992, AC079384.1, AC016831.1, LOC105372480, LOC101927377, PPP1R37, ENSG00000248511, ZNF443, SNX24, DSG3, OPN5, FAM50B, AC118555.1, HAND1,
ENSG00000231916, LOC124900224, HACD1, AC007663.3, ENSG00000249332, UBE2Z, HMGXB3, RBP4, RNU6-998P, HEIH, ENSG00000233008, RPL30P9, AC005342.1, HGFAC, LINC00160, LOC105375903, TPI1, AC011455.1, TIGD5, COX15, RAB33B, TDRD9, ENSG00000258648, ARHGAP44-AS1, AC018926.2,
AC091588.1, CTDSPL, ENSG00000231138, ENSG00000260420, ACAP3, LIPA, ENSG00000257847, CETN2, URB2, ENSG00000269533, ATAD2, ENSG00000236105, INTS12, ENSG00000259288, SIRT3, MVP, ENSG00000231978, AP001271.1, ENSG00000263345, SNORC, OIP5, KCNJ5, NUCB1-AS1, C1orf53, GSX1,
ENTPD2, MNT, ACYP1, YKT6, GDPD2, CGA, TMEM265, AL121906.1, FAM3B, ZNF383, UBXN7, PARD3, SPTA1, LINC02815, AC008966.2, CSE1L, ENSG00000203546, ENSG00000233933, AC135279.4, CDKL2, MIR4285, AC079070.1, CCNE2, ZNF474, ENSG00000282718,
ENSG00000276107, CLEC19A, AL132642.1, AL357033.3, DOHH, COL22A1, SYS1, OCEL1, MIR3691, MRPL9, SLC27A6, ENSG00000235084, RNU6-144P, HOMEZ, SPATA17, CLMN, LOC124906145, ENSG00000273654, AL357552.2, FAM21EP, AL162511.1, UQCC5, RN7SL734P, ENSG00000250038, ENSG00000269966,
BOD1, SMAD1, SCN4B, CNTN1, C2orf72, AC090617.1, C3orf62, MATK, ALDH3B2, ISOC2, AL096814.1, LINC01551, CDAN1, RNU105C, RGS9, CAND2, RPL36A-HNRNPH2, PIGF, CACNB2, C4orf33, ST20-MTHFS, RN7SL700P, PRPH, ZNF767P, OSTM1,
ENSG00000254692, FAM157A, IL17B, TMEM92, ENSG00000240132, AC020934.2, ENSG00000224616, PPP1R1B, PSPN, CPTP, NLRP1, POPDC3, TRGV2, RERG-AS1, TRIM69, AC022167.2, ENSG00000254779, ANO1, MRPL11, TNFSF15, ENSG00000250962, COL4A1, SPSB4, RPL36, NRAD1,
CPVL, ANKS4B, ELL, ENSG00000279859, BRWD1, TPPP3, RASSF3, ERBB2, ENSG00000257433, NUDT16L1, LINC02098, ENSG00000228169, GPR150, ENSG00000214051, MIR4512, GRIA1, AC104662.2, ENSG00000178636, PPARGC1A, AC004069.1, AC005256.1, ZBTB18, GSN-AS1, ETF1, SSR1,
SNORD58B, ZNF738, CAMTA2, ENSG00000271938, MGMT, FOXD3-AS1, ZBED5, CIART, STC1, MPP2, RHOB, PLEKHA3, PDGFA, NOL6, CBLB, CMTM3, TRBV25-1, TNFAIP3, AC008982.2, AC019103.1, TP53BP2, AP000426.1, AKAP13, GOLGA4-AS1, RN7SL41P,
IFNGR1, ZMAT2, AC148476.1, ENSG00000270324, BRD10, SNAP23, ENSG00000274551, WDR6, ITIH4, ENSG00000249898, ENSG00000234336, DPH1, C10orf55, CEBPZOS, RBM22, PCDH8, RNU6-1055P, SKI, PAK1IP1, RN7SL813P, ENSG00000276426, ENSG00000213673, GCLC, ENSG00000267740, TRAJ38,
CCNB1IP1, RNU6-163P, IRX5, DCDC2B, RBM43, CASP1, TOX4, AC063962.1, RNU6-9, ENSG00000254860, AC011374.2, ENSG00000228323, CCNL1, SZRD1, HCG9, THOC6, RBM24, ENSG00000227585, NVL, MED21, LOC100421257, GSDMC, CITED1, ENSG00000261242, PDZPH1P,
SURF1, LOC124900192, ENSG00000279387, LINC01563, TRAPPC6B, RPS15AP36, TAPT1, STPG2, ELANE, TRIM4, KRT15, HMGB1P5, NOD1, CDK2, AC013553.4, AC010422.2, PIGA, ENSG00000277427, KCNMB3, TRAPPC10, LOC105375614, LHX1-DT, ENSG00000235189, DRG1, AL022724.2,
NKX6-1, CATIP, AC068418.2, IP6K1, FAM131B, ITGB3, IFT38, CHKB-CPT1B, ESAM-AS1, AL139286.2, P4HA1, RPS10P14, PRR5, ENSG00000228485, TSGA10, TMEM30A-DT, SLC38A1, ENSG00000229782, PAFAH1B3, PARAIL, AC016027.3, ENSG00000230612, NCAM1-AS2, TDRD15, DESI1,
AC145423.3, UGDH, CASP8, FTSJ1, TTLL13, IL20, ZFP41, TMEM128, ZKSCAN4, RGS20, DHX33, MBL3P, AL121612.1, RNU6-884P, ENSG00000231294, MIR153-1, STX10, SMIM15, ENSG00000213888, ENSG00000255292, CD81, AC091182.2, LNX1-AS1, FAXDC2, ENSG00000166104,
TMEM183AP2, PHKG2, NAPRT, EDN1, RUSC1, RNU6-1131P, RASAL2, CRIP2, MIR556, SLC35B3, STK40, SUGT1, MRPS21, ATP5MJ, TNFAIP6, AC110285.4, VANGL2, AF279873.3, AC012368.1, E2F6, AP3M1, ENSG00000271330, UGGT2, ENSG00000130703, ENSG00000259664,
PRPF8, LGI4, FXR2, ENSG00000280232, AFF1, HOXC8, PFDN1, PLAT, AC027688.1, ENSG00000268107, AC074031.1, LRRC8C-DT, ENSG00000248909, CFL1P1, CFAP73, RIMOC1, ASB15-AS1, AC012366.1, RNA5SP419, ENSG00000255443, RASGEF1C, MS4A6E, EHF, ENSG00000262304, SNTB2,
NR1D1, LSAMP, ZCCHC17, IGSF9, LYPLAL1, AL354836.1, PRPF40B, AJ009632.2, LINC02633, ENSG00000254483, ANO3, BARX1, ENSG00000255703, AC253536.6, KHDRBS2, ENSG00000224758, ENSG00000276214, AC020922.4, UBAC2, ACTR1A, ENSG00000176124, NCBP2, NIFK, TMOD3, SYNRG,
MTMR7, ANKS1A, ENSG00000267582, ENSG00000224751, SLC7A10, UBE2G1, ATP2A3, GPC2, ENSG00000217078, ABCA2, RN7SL87P, LINC02535, NOD2, INGX, CYP2U1, AC079171.1, CCDC62, MAST3, CRIP1, RPL23AP29, RNF217-AS1, TAGLN, RIPK2, ENSG00000248590, VSTM2A,
LOC124905134, LOC105371006, BPNT2, ZNF780A, SCML2, ENSG00000227492, BTC, CACHD1, ENSG00000270960, AC123768.2, ENSG00000276991, UFL1, ENSG00000253257, GMCL1P2, FKBP6, ENSG00000280143, CBX1, LGALS8-AS1, MIR6855, FAN1, AC023790.2, AP003096.1, AC012409.4, ENSG00000196096, ENSG00000224367,
AC073655.1, RPS9, CARD10, AL353651.2, DAP, ENSG00000257725, GALNT12, MANBAL, ENSG00000280128, NDUFB8P2, ENSG00000225964, ENSG00000158747, AC025165.5, LINC02189, ZNF34, ENSG00000273571, LINC01260, TUBB6, GFRA1, TNKS, ENSG00000233751, SERPINC1, SEMA6C, PRG4, ACCS
